GO term: catalytic activity
Species: Bos taurus
Database: Gene Ontology annotations
Description: Catalysis of a biochemical reaction at physiological temperatures. In biologically catalyzed reactions, the reactants are known as substrates, and the catalysts are naturally occurring macromolecular substances known as enzymes. Enzymes possess specific binding sites for substrates, and are usually composed wholly or largely of protein, but RNA that has catalytic activity (ribozyme) is often also regarded as enzymatic.
Identifier: GO:0003824
Synonyms: enzyme activity
Parent terms: is a molecular_function
Child terms with annotated genes: cyclase activity (21); oxidoreductase activity (665); transferase activity (2072); hydrolase activity (2216); lyase activity (180); isomerase activity (362); ligase activity (201); demethylase activity (40); peptidoglycan muralytic activity (21); catalytic activity, acting on a protein (2162); catalytic activity, acting on a nucleic acid (597); deacylase activity (64); non-ribosomal peptide synthetase activity (1)
Aspect: molecular function
Further genes annotated only to more specific terms: 5104
Evidence codes: IEA electronic annotation; ISS sequence or structural similarity

Genes annotated directly (1):
- CAPN3 (calpain 3): enables, ISS

Genes annotated directly: enables, IEA (239):
A0A3Q1LTW0, A0A3Q1LY19, A0A3Q1M403, A0A3Q1M4R3, A0A3Q1MQJ9, A0AAA9SYG2, A0AAA9TPI6, A0ABI0NQ98, A0ABI0NQN4, A0ABI0NR23, A0ABI0NTA4, A0ABI0P1G1, A0ABI0P1R5, AADAC, ABHD11, ABHD8, ACLY, ACSF2, ACTG1, ADSL, AGPS, ALDH18A1, ALDH1L1, ALDH1L2, AMACR,
AMY2B, ANGEL1, ANGEL2, APEX1, APEX2, APTX, ASL, AUH, AZIN1, AZIN2, BCAT1, BCAT2, BCNT2, BDH1, BPGM, CDK5RAP1, CDKAL1, CFDP2, CKB, CKM, CKMT1A, CKMT2, CLYBL, CNOT6, CNOT6L,
COASY, CPT1C, CRPPA, D2HGDH, DBH, DEGS1, DEGS2, DHRS9, DNASE1, DNASE1L1, DNASE1L2, DNASE1L3, E1B773, E1B959, E1BG16, ECH1, ECHDC1, ECHDC2, ECHS1, EEPD1, ELP3, EPHA10, EPHX1, EPHX2, EPHX3,
EPHX4, EXO1, F1MV05, F1MXF0, FAH, FAHD1, FAHD2A, FEN1, FH, FHIT, FLAD1, FNTB, FTCD, G5E6K1, GART, GATB, GBE1, GCLC, GEN1, GLA, GLRX, GLUL, GMPR, GMPR2, GNPAT,
GOT1, GOT2, GPHN, GSTZ1, HACL1, HACL2, HADHA, HAL, HINT1, HINT2, HINT3, HMGCL, HMGCLL1, HSD11B2, HSD17B2, HSD17B6, HTATIP2, IDI1, IMPDH1, IMPDH2, ITCH, LDHA, LDHAL6B, LDHB, LDHC,
LDHD, LGSN, LIAS, LOC100139075, LOC101902340, LOC101904371, LOC112446693, LOC112447087, LOC281287, LOC528748, LOC539383, LOC781146, LOC785193, LOC790312, LYSB, LYZ2, LYZL6, MBD4, MDH1, MDH1B, MDH2, MEST, METTL21E, MGMT, MMUT,
MOCOS, MOCS1, MOXD1, MPG, MTAP, MTARC1, MTARC2, MTFMT, MTHFD1, MTHFD2, MTHFD2L, MUTYH, MYO5A, MYO5B, NCEH1, NEIL1, NMNAT1, NMNAT2, NOCT, NOS2, NTHL1, ODC1, OGG1, OPLAH, PAM,
PBLD, PC, PCYT1A, PCYT1B, PCYT2, PDE12, PFKFB1, PFKFB2, PFKFB3, PFKFB4, PGAM1, PGAM2, PGGHG, PGGT1B, PGS1, PHYH, PLD1, PLD2, PLD3, PLD4, PLD5, PLD6, PNP, PNPLA4, PPCDC,
PPME1, PTPN20, PUDP, QRSL1, QTGAL, RABGGTB, RAD54L2, RCL1, RDH16, RDH5, RIOK1, RIOK2, RIOK3, RNGTT, RSAD1, RSAD2, RTCA, SDR9C7, SLFN11, SMPD2, SMPD3, SMPD5, SPO11, SRM, SRR,
SUCLA2, SUCLG1, SUCLG2, SUGCT, TAT, TDP2, TGM3, TIGAR, TP53RK, TYW1, UEVLD, UPP1, UPP2, USP15
